microRNA set: Pentose and glucuronate interconversions
Species: Mus musculus
Database: miEAA, KEGG mature

microRNAs (40):
mmu-miR-665-3p, mmu-miR-466i-3p, mmu-miR-1907, mmu-miR-466d-5p, mmu-miR-103-3p, mmu-miR-452-3p, mmu-miR-1195, mmu-miR-669f-3p, mmu-miR-410-3p, mmu-miR-3473c, mmu-miR-3082-5p, mmu-miR-5119, mmu-miR-15b-5p, mmu-miR-466f-3p, mmu-miR-340-5p, mmu-miR-107-3p, mmu-miR-497a-5p, mmu-miR-329-3p, mmu-miR-467f, mmu-miR-292a-5p, mmu-miR-344d-3p, mmu-miR-322-5p, mmu-miR-883a-5p, mmu-miR-706, mmu-miR-3089-5p,
mmu-miR-15a-5p, mmu-miR-466k, mmu-miR-290a-5p, mmu-miR-804, mmu-miR-466l-5p, mmu-miR-362-3p, mmu-miR-466i-5p, mmu-miR-344e-3p, mmu-miR-1906, mmu-miR-466l-3p, mmu-miR-574-5p, mmu-miR-1894-5p, mmu-miR-195a-5p, mmu-miR-450b-5p, mmu-miR-16-5p
